# DLX3 (distal-less homeobox 3)

Organism: Homo sapiens
Source: ChEA3 tissue library, prostate
Content: genes co-expressed with the factor in samples of this tissue

Co-expressed genes (300):
TSPY8 TLE1 TSPY4 RP5-874C20.6 AC008268.2 ZSCAN31 SLC44A2 IGHVII-44-2 HOMER2P1 RFPL4A HLA-DRB9 PRAME IGSF9 AC103563.3 RP11-570J4.2 GNAS CYP4F32P RAC3 KRT28 AIRE ID1 RNASEH1P1 TSPY1 CH17-212P11.5 RP11-218E15.1
KRT17P4 IGHV3-47 RNASEH1P2 CRIP2 JUP SOWAHD XXBAC-BPGBPG24O18.1 FAM197Y6 ANKRD36P1 CA10 RP11-104C4.6 IGHV3-41 IGHV7-40 AC103563.2 ID3 SQSTM1P1 RP11-570J4.1 RP11-548K12.4 CALML5 ADAM15 BASP1 GATA2 IGHV1-45 IGHV3-43 SLC6A10P
SELENBP1 ID4 GTF2IP8 ZNF725P DHRS2 BTNL2 IGHV3-35 VSTM2A DSCR4 SPEM1 CDH24 ENTPD2 SAMD11 NOTCH3 RP11-420K14.3 DSCR8 SLC9A1 FAM47E-STBD1 FBXL16 NHERF1 RTN4RL1 HNRNPA3P14 ADGRL2 RP11-1137G4.5 AC136616.1
TNK1 FREM3 FAM197Y4 SPEM2 ZNF296 IGHVIII-38-1 IFI30 CYSRT1 AB019438.66 DLX4 LINGO2 EPX BMF NLRP5 TLE4 RAB25 SNX18P14 KLF1 STMN4 RNPEP KDELR1 GTF2IP6 LOC102724560 AHSP SOST
PRTN3 MPO ELANE TMEM121 CLC MRPL48P1 CTSG PRSS8 RP11-598D12.4 HBD BSG PRG2 PRG3 DIPK1C MS4A3 PCDH19 PRSS57 IFITM5 TENT5B CHAD KRT80 MMP8 ALAS2 RP11-260A9.1 UPK2
AZU1 MDK IGHVIV-44-1 CEBPE IGHV3-42 CD276 FGF20 RP5-837I24.1 TPTE2P4 PIK3R3 TSPY6P CTD-2139B15.1 TSPY2 PGRMC1 MKRN4P HBM DUSP8 SP7 GABRQ PHEX FAM171A2 PCBP4 IGFBP3 RXRA CDH18
RP11-344E13.1 P4HB LEF1 JAG2 AC103563.4 AP001425.14 DOC2GP H2BW2 PKN3 PLAAT3 CRIP1 GPAT2 PAX7 PITPNM1 SOHLH2 AC018696.1 HBA2 RPL7AP69 SAMD1 ERG28 MEX3A PABPC5 CBLN2 HSFX1 HBA1
DUSP2 IGHVII-1-1 IGHV2OR16-5 PTH DDAH2 LL0XNC01-240C2.1 DOK5 PREX1 LINGO1 MBOAT4 TAGLN2 H2BW1 SECTM1 SPATA31A6 COL11A2 BCR GHRH CDR2L BAMBI CASP6 EFS SPANXB1 ACER2 SLC32A1 GALNT10
IRX6 FGF19 SHISA8 FAM30C AC000095.9 UMODL1 TSPY9 ERVV-2 GIT1 GMIP RNASE3 MTSS2 RDX TMEM184B CTC-830E23.1 DBN1 SLC25A15P4 FSTL5 TEAD2 PGLYRP1 RP11-1360M22.2 PLCB3 PIANP CTXN1 IGHV3-53
NOTCH2P1 RP11-294C11.3 TCF3 PAFAH1B3 OR4N4 FXYD4 CHRM4 OR7E116P BPI ADAMTS1 PACSIN3 XXYLT1 KLK1 TPPP RP11-1109M24.12 PCDHB7 DAG1 CBX2 MAGEA11 ACTR6 AHRR CA15P1 ID2 DMP1 SLC2A4RG
SLC35F1 ADM5 AC130360.7 RNASEH2CP1 PEDS1 ROBO2 CAPNS1 EDC3 RHBDL1 CTNNA1 LLGL2 USP9YP36 RP11-197B12.1 CGB5 CRACD RP11-1319K7.1 RP11-195E2.2 IGHD3OR15-3A IGHD3OR15-3B TM9SF1 LASP1 TP53I13 ERF IGLV5-37 HSD11B2
MYPOP TSPY7P IGHVII-30-1 AC171558.1 MSX2 PSCA SSH3 AC006115.6 ATP6AP1 OMD SRMS SEMA5A EFNA4 RP11-846F4.14 ATP6V0C STBD1 SRY SEMA6D RP11-803B1.2 EFNA3 REG4 ARMH4 MCIDAS LHFPL1 LSM14B
